Phenotype: absent spleen germinal center
Species: Mus musculus
Database: Mouse Genome Informatics, Mammalian Phenotype annotations of single-gene genotypes
Description: absence of the area of the spleen secondary B follicle where rapid B-cell proliferation, somatic hypermutation, and selection for antigen binding occurs
Identifier: MP:0008474
Synonyms: absent spleen follicle center; absent spleen follicle centre; absent spleen GC; absent spleen germinal centre; absent splenic germinal center; absent splenic germinal centre
Parent terms: is a abnormal spleen germinal center morphology

Genes whose perturbation gives this phenotype (23):
- Nfkb2 (nuclear factor of kappa light polypeptide gene enhancer in B cells 2, p49/p100): Nfkb2<tm1Sbn>/Nfkb2<tm1Sbn> PMID:9432973; Nfkb2<tm2Brv>/Nfkb2<tm2Brv> PMID:9432976
- Cd40 (CD40 antigen): Cd40<tm1Kik>/Cd40<tm1Kik> PMID:7534202; Cd40<tm1Arah>/Cd40<tm1Arah> PMID:11418692
- Ltb (lymphotoxin B): Ltb/Tnf/Lta<tm1Dvk>/Ltb/Tnf/Lta<tm1Dvk> PMID:12446781
- Nfkbia (nuclear factor of kappa light polypeptide gene enhancer in B cells inhibitor, alpha): Nfkbia<tm1Fey>/Nfkbia<tm1Fey> PMID:11067893
- Socs1 (suppressor of cytokine signaling 1): Socs1<tm2Wehi>/Socs1<tm2Wehi> PMID:11606785
- Ltbr (lymphotoxin B receptor): Ltbr<tm1Mmat>/Ltbr<tm1Mmat> PMID:21441458
- Cd86 (CD86 antigen): Cd86<tm1Shr>/Cd86<tm1Shr> PMID:9075931
- Irf4 (interferon regulatory factor 4): Irf4<tm1Mak>/Irf4<tm1Mak> PMID:8999800; Irf4<tm1.1Rdf>/Irf4<tm1.1Rdf> PMID:16767092
- Bcl3 (B cell leukemia/lymphoma 3): Bcl3<tm1Ver>/Bcl3<tm1Ver> PMID:9009202; Bcl3<tm1Sbn>/Bcl3<tm1Sbn> PMID:9133427
- Cd40lg (CD40 ligand): Cd40lg<tm1Flv>/Cd40lg<tm1Flv> PMID:7882172; Cd40lg<tm1Imx>/Y PMID:7964465
- Pik3cd (phosphatidylinositol-4,5-bisphosphate 3-kinase catalytic subunit delta): Pik3cd<tm1.1Bvan>/Pik3cd<tm1.1Bvan> PMID:12130661; Pik3cd<tm1Jni>/Pik3cd<tm1Jni> PMID:12446777
- Lta (lymphotoxin A): Lta<tm1Dch>/Lta<tm1Dch> PMID:12446781; Lta<hlb382>/Lta<hlb382> PMID:18384745; Ltb/Tnf/Lta<tm1Dvk>/Ltb/Tnf/Lta<tm1Dvk> PMID:12446781
- Igh (immunoglobulin heavy chain complex): Igh<tm5.1Cgn>/Igh<tm5.1Cgn> PMID:14758357; Igh<tm4Cog>/Igh<tm4Cog> PMID:15879114
- Tnf (tumor necrosis factor): Tnf<tm1Gkl>/Tnf<tm1Gkl> PMID:16983719; Tnf<tm1Ljo>/Tnf<tm1Ljo> PMID:12446781; Tnf<tm1Jods>/Tnf<tm1Jods> PMID:11672536; 4 more
- Tradd (TNFRSF1A-associated via death domain): Tradd<tm1.1Mak>/Tradd<tm1.1Mak> PMID:18719121
- Bcl6 (B cell leukemia/lymphoma 6): Bcl6<tm1Rdf>/Bcl6<tm1Rdf> PMID:9171827; Bcl6<tm2Rdf>/Bcl6<tm2Rdf> PMID:9171827
- Sharpin (SHANK-associated RH domain interacting protein): Sharpin<cpdm>/Sharpin<cpdm> PMID:10201907; Sharpin<cpdm>/Sharpin<cpdm> PMID:17538631
- Cxcr5 (C-X-C motif chemokine receptor 5): Cxcr5<tm1Lipp>/Cxcr5<tm1Lipp> PMID:8978608
- Traf2 (TNF receptor-associated factor 2): Traf2<tm1Mak>/Traf2<tm1Mak> PMID:9390694
- Pou2af1 (POU domain, class 2, associating factor 1): Pou2af1<tm1Rgr>/Pou2af1<tm1Rgr> PMID:8849728; Pou2af1<tm1Pjln>/Pou2af1<tm1Pjln> PMID:8977324
- Il2rg (interleukin 2 receptor, gamma chain): Il2rg<tm1Cgn>/Il2rg<tm1Cgn> PMID:7831294; Il2rg<tm1Cgn>/Y PMID:7831294
- H2-Ab1 (histocompatibility 2, class II antigen A, beta 1): H2-Ab1<b-tm1Doi>/H2-Ab1<b-tm1Doi> PMID:1909605
- Cd19 (CD19 antigen): Cd19<tm1(cre)Cgn>/Cd19<tm1(cre)Cgn> PMID:12563260
